Organism: Homo sapiens
Source: KEA3, mentha library
Content: binding partners from mentha

Interacting proteins (29):
TCTN2, HLA-DRA, SCGB2A2, PCDHGA5, GABRE, EFNB2, EPO, PARD6A, TMPRSS3, EGFR, MRAP2, APP, ZSCAN5A, HLA-E, JUN, IL17RC, PCDHAC2, ADPGK, ELAVL1, LRRIQ1, PCDHA12, ST8SIA4, MANSC1, TMEM17, MME,
P2RX2, PKM, NRROS, EPHB6

Kinase: EPHB4 (EPH receptor B4)
